# basal laminar drusen

Organism: Xenopus tropicalis
Source: Alliance of Genome Resources disease annotations
Evidence codes: IEA electronic annotation

A retinal drusen characterized by yellow-white deposits (drusen) that accumulate beneath the retinal pigment epithelium on Bruch membrane and that has material basis in mutations in the CFH gene on chromosome 1q31.3.

Associated genes (3):
- cfh (complement factor H): implicated via orthology, IEA based on CFH (Hsa)
- svep1l (sushi, von Willebrand factor type A, EGF and pentraxin domain containing 1 like): implicated via orthology, IEA based on CFH (Hsa)
- LOC100497496 (coagulation factor XIII B chain): implicated via orthology, IEA based on CFH (Hsa)

Identifier: DOID:0060746
Synonyms: cuticular drusen; drusen of Bruch membrane; grouped drusen, early adult-onset
Parent terms: is a monogenic disease; is a retinal drusen; is a Hereditary Eye Diseases
